iModulon: SSW SNPs iModulon
Species: Escherichia coli K-12 MG1655
Database: iModulonDB, dataset modulome
Function: Unknown
Category: ALE Effects
Method: independent component analysis of an RNA expression compendium
Expression variance explained: 0.91%

Member genes:
- mbiA (b0012): uncharacterized protein MbiA
- insB-1 (b0021): IS1 protein InsB [Replication, recombination and repair]
- yacH (b0117): DUF3300 domain-containing protein YacH [Cell wall/membrane/envelope biogenesis]
- ykfI (b0245): CP4-6 prophage; toxin of the YkfI-YafW toxin-antitoxin system [Function unknown]
- yafW (b0246): antitoxin of the YkfI-YafW toxin-antitoxin pair [Function unknown]
- ykfG (b0247): CP4-6 prophage; RadC-like JAB domain-containing protein YkfG [Amino acid transport and metabolism]
- yafX (b0248): CP4-6 prophage; protein YafX [Function unknown]
- ykfF (b0249): CP4-6 prophage; protein YkfF [Function unknown]
- yafZ (b0252): CP4-6 prophage; conserved protein YafZ [Function unknown]
- insB-3 (b0274): IS1 protein InsB [Replication, recombination and repair]
- yagP (b0282): putative LysR family substrate binding domain-containing protein YagP [Transcription]
- yahH (b0322): putative uncharacterized protein YahH
- acrR (b0464): DNA-binding transcriptional repressor AcrR [Transcription]
- ylbH (b0499): putative RHS domain-containing protein YlbH [Cell wall/membrane/envelope biogenesis]
- rzpD (b0556): DLP12 prophage; putative prophage endopeptidase RzpD [Function unknown]
- ybeF (b0629): putative LysR-type DNA-binding transcriptional regulator YbeF [Transcription]
- ybeQ (b0644): Sel1 repeat-containing protein YbeQ
- ybgO (b0716): putative fimbrial protein YbgO [Cell motility]
- ssuE (b0937): NADPH-dependent FMN reductase [Function unknown]
- insB-4 (b0988): IS1 protein InsB [Replication, recombination and repair]
- yceK (b1050): DUF1375 domain-containing lipoprotein YceK [Function unknown]
- yceQ (b1085): DUF2655 domain-containing protein YceQ [Function unknown]
- ychS (b1228): putative uncharacterized protein YchS
- ddpF (b1483): putative D,D-dipeptide ABC transporter ATP-binding subunit DdpF [Inorganic ion transport and metabolism]
- ydfV (b1565): Qin prophage; protein YdfV
- ynfE (b1587): putative selenate reductase YnfE [Energy production and conversion]
- ydiE (b1705): PF10636 family protein YdiE [Inorganic ion transport and metabolism]
- ydjO (b1730): protein YdjO
- ynjI (b1762): DUF1266 domain-containing protein YnjI [Function unknown]
- yoaI (b1788): protein YoaI
- pphA (b1838): phosphoprotein phosphatase 1 [Signal transduction mechanisms]
- intG (b1936): putative defective phage integrase [Replication, recombination and repair]
- yeeT (b2003): CP4-44 prophage; DUF987 domain-containing protein YeeT [Function unknown]
- cbeA (b2004): CP4-44 prophage; cytoskeleton bundling-enhancing antitoxin CbeA [Function unknown]
- cbtA (b2005): CP4-44 prophage; cytoskeleton-binding toxin CbtA [Function unknown]
- insF-5 (b2089): IS3 element protein InsF [Replication, recombination and repair]
- yfaH (b2238): putative uncharacterized protein YfaH [Transcription]
- arnF (b2258): undecaprenyl-phosphate-alpha-L-Ara4N flippase - ArnF subunit [Inorganic ion transport and metabolism]
- ypdI (b2376): colanic acid synthesis putative lipoprotein YpdI
- yfeO (b2389): putative transport protein YfeO [Inorganic ion transport and metabolism]
- eutB (b2441): ethanolamine ammonia-lyase subunit alpha [Amino acid transport and metabolism]
- focB (b2492): putative formate transporter [Inorganic ion transport and metabolism]
- yfiM (b2586): protein YfiM [Function unknown]
- yfjU (b2638): CP4-57 prophage; ArsC family protein YfjU [Inorganic ion transport and metabolism]
- yfjX (b2643): CP4-57 prophage; putative antirestriction protein [Function unknown]
- yqgC (b2940): protein YqgC [Function unknown]
- yqgD (b2941): DUF2684 domain-containing protein YqgD [Function unknown]
- yghE (b2969): putative type II secretion system L-type protein [Intracellular trafficking, secretion, and vesicular transport]
- yghO (b2981): putative DNA-binding transcriptional regulator YghO [Transcription]
- yqhH (b3014): lipoprotein YqhH [Cell wall/membrane/envelope biogenesis]
- yqiI (b3048): putative fimbrial protein YqiI [Cell motility]
- ttdT (b3063): L-tartrate:succinate antiporter [Inorganic ion transport and metabolism]
- ygjH (b3074): putative tRNA-binding protein YgjH [Translation, ribosomal structure and biogenesis]
- yraJ (b3144): putative fimbrial usher protein YraJ [Cell motility]
- yhbO (b3153): protein/nucleic acid deglycase 2 [Function unknown]
- mtgA (b3208): peptidoglycan glycosyltransferase MtgA [Cell wall/membrane/envelope biogenesis]
- dcuD (b3227): putative transporter DcuD [Inorganic ion transport and metabolism]
- aaeX (b3242): DUF1656 domain-containing protein AaeX [Function unknown]
- gspK (b3332): Type II secretion system protein GspK [Intracellular trafficking, secretion, and vesicular transport]
- gspL (b3333): Type II secretion system protein GspL [Intracellular trafficking, secretion, and vesicular transport]
- gspO (b3335): Type II secretion system prepilin peptidase [Cell motility]
- yhfU (b3378): DUF2620 domain-containing protein YhfU [Function unknown]
- yzgL (b3427): putative uncharacterized protein YzgL [Inorganic ion transport and metabolism]
- insB-6 (b3445): IS1 protein InsB [Replication, recombination and repair]
- bglF (b3722): beta-glucoside specific PTS enzyme II/BglG kinase/BglG phosphatase [Carbohydrate transport and metabolism]
- yifB (b3765): putative magnesium chelatase YifB [Post-translational modification, protein turnover,and chaperones]
- cyaY (b3807): frataxin CyaY [Inorganic ion transport and metabolism]
- yjaZ (b3989): conserved protein YjaZ
- yjaA (b4011): stress response protein [Function unknown]
- arpA (b4017): regulator of acetyl CoA synthetase [Function unknown]
- phnL (b4096): methylphosphonate degradation complex subunit PhnL [Inorganic ion transport and metabolism]
- yjeJ (b4145): protein YjeJ [Function unknown]
- yjfZ (b4204): protein YjfZ [Function unknown]
- ytfA (b4205): putative transcriptional regulator YtfA [Transcription]
- ytfP (b4222): gamma-glutamylamine cyclotransferase family protein YtfP [Function unknown]
- yzfA (b4223): putative YjfA
- yjhV (b4286): KpLE2 phage-like element; putative uncharacterized protein YjhV [Function unknown]
- yjhF (b4296): KpLE2 phage-like element; putative transporter YjhF [Inorganic ion transport and metabolism]
- sgcQ (b4303): KpLE2 phage-like element; putative nucleoside triphosphatase [Function unknown]
- bglJ (b4366): DNA-binding transcriptional regulator BglJ [Transcription]
- yjjY (b4402): protein YjjY
- ecnA (b4410): entericidin A lipoprotein, antidote to entericidin B [Function unknown]
- ldrA (b4419): small toxic polypeptide LdrA [Function unknown]
- hokA (b4455): small toxic polypeptide [Function unknown]
- yeiW (b4502): PF03692 putative metal-chelating domain-containing protein YeiW [Function unknown]
- yafF (b4503): putative uncharacterized protein YafF [Replication, recombination and repair]
- ykfH (b4504): DUF987 domain-containing protein YkfH [Function unknown]
- ymjB (b4524): pseudo
- topAI (b4566): KpLE2 phage-like element; toxin of the TopAI-YjhQ toxin-antitoxin system, TopA inhibitor [Function unknown]
- ygdT (b4610): hypothetical protein
- yjhZ (b4657): KpLE2 phage-like element; putative acetyltransferase YjhZ [Translation, ribosomal structure and biogenesis]
